# peptide chain release factor N(5)-glutamine methyltransferase activity

Organism: Bos taurus
Source: Gene Ontology annotations
Aspect: molecular function
Evidence codes: IEA electronic annotation

Catalysis of the reaction: L-glutaminyl-[peptide chain release factor] + S-adenosyl-L-methionine = N(5)-methyl-L-glutaminyl-[peptide chain release factor] + S-adenosyl-L-homocysteine + H+.

Genes annotated directly (1):
- HEMK1 (HemK methyltransferase family member 1): enables, IEA

Identifier: GO:0102559
Parent terms: is a protein-glutamine N-methyltransferase activity
